Hypotonic Response (GO:0006971)
Homo sapiens, Enrichr library GO Biological Process 2026

Set type: genes annotated to a Gene Ontology biological process
Resource: http://www.geneontology.org/

Genes (9):
SLC12A5 SLC12A6 TRPV4 MYLK CAB39 OXSR1 SLC4A11 STK39 AQP5
